Curated Gene Ontology annotations of one organism
Evidence codes: IPI physical interaction

identical protein binding (molecular function, GO:0042802)
- N (Nucleoprotein): enables, IPI with UniProtKB:P32923 PMID:16775348

Organism: Avian infectious bronchitis virus (strain GRAY)
